Pathway: BIOCARTA_LECTIN_PATHWAY
Species: Rattus norvegicus
Database: MSigDB C2, Enrichment Map gene sets
Note: members projected from human orthologs

Genes (9):
C2, C3, C4a, C5, C6, C8a, C9, Masp2, Mbl2
